# galr3

Organism: Homo sapiens
Source: Harmonizome dataset GeneRIF Biological Term Annotations
Set type: biological term
Association: gene-biological term associations from literature-supported statements describing functions of genes
Measurement: association by literature curation

galanin receptor 3. The neuropeptide galanin modulates a variety of physiologic processes including cognition/memory, sensory/pain processing, hormone secretion, and feeding behavior. The human galanin receptors are G protein-coupled receptors that functionally couple to their intracellular effector through distinct signaling pathways. GALR3 is found in many tissues and may be expressed as 1.4-, 2.4-, and 5-kb transcripts [provided by RefSeq, Jul 2008] (NCBI Entrez Gene Database, 8484)

Genes (4):
GAL, GALR1, GALR2, GALR3
